# Zbtb48 (zinc finger and BTB domain containing 48)

Organism: Mus musculus
Source: RegNetwork

Targets (1):
- Myocd (myocardin)
